labyrinthine layer morphogenesis
Mus musculus, Gene Ontology annotations

The process in which the labyrinthine layer of the placenta is generated and organized.

Identifier: GO:0060713
Parent terms: is a embryonic morphogenesis; part of embryonic placenta morphogenesis; part of labyrinthine layer development
Child terms with annotated genes: branching involved in labyrinthine layer morphogenesis (14); chorio-allantoic fusion (10)
Aspect: biological process
Evidence codes: IGI genetic interaction; IMP mutant phenotype

Genes annotated directly (4):
- Esx1 (extraembryonic, spermatogenesis, homeobox 1): acts upstream of or within, IMP PMID:9806555
- Gjb5 (gap junction protein, beta 5): acts upstream of or within, IMP PMID:17961533
- Ncoa1 (nuclear receptor coactivator 1): acts upstream of or within, IGI with Ncoa3 PMID:20685850
- Ncoa3 (nuclear receptor coactivator 3): acts upstream of or within, IGI with Ncoa1 PMID:20685850

Further genes annotated to more specific terms (24):
Adm, Bmp5, Bmp7, Ccn1, Dnajb6, Erf, Fgfr2, Fzd5, Gcm1, Grb2, Grhl2, Il10, Itga4, Lef1, Llgl2, Rspo3, Socs3, Spint1, Spint2, St14, Tmed2, Vcam1, Wnt7b, Zfp36l1
